# prominosome (GO:0071914)

Organism: Homo sapiens
Source: miEAA, GO Annotations indirect mature

microRNAs (23):
- hsa-miR-6134
- hsa-miR-200b-5p
- hsa-miR-1233-3p
- hsa-miR-4452
- hsa-miR-1225-3p
- hsa-miR-665
- hsa-miR-514b-5p
- hsa-miR-7847-3p
- hsa-miR-3689d
- hsa-miR-6807-5p
- hsa-miR-4753-3p
- hsa-miR-142-3p
- hsa-miR-513c-5p
- hsa-miR-6817-3p
- hsa-miR-6880-5p
- hsa-miR-130b-5p
- hsa-miR-6840-3p
- hsa-miR-487b-5p
- hsa-miR-7110-3p
- hsa-miR-183-3p
- hsa-miR-6851-5p
- hsa-miR-6873-3p
- hsa-miR-3156-5p
